Organism: Caenorhabditis elegans
Source: GTRD 18.06 (part 1 of 2)
Method: at least one ChIP-seq meta-cluster of the factor in the promoter, -1000 to +100 bp from the transcription start site

Bound genes (3875):
21ur-100 21ur-10044 21ur-10208 21ur-10250 21ur-10291 21ur-10300 21ur-10338 21ur-1041 21ur-10433 21ur-10467 21ur-10477 21ur-10481 21ur-10547 21ur-10581 21ur-10611 21ur-10648 21ur-10699 21ur-10806 21ur-10848 21ur-10871 21ur-10890 21ur-10927 21ur-10941 21ur-11069 21ur-1113
21ur-11152 21ur-11261 21ur-11263 21ur-11277 21ur-11359 21ur-11363 21ur-1139 21ur-11391 21ur-11431 21ur-11432 21ur-11466 21ur-11474 21ur-11529 21ur-11559 21ur-11631 21ur-11658 21ur-11680 21ur-11699 21ur-11836 21ur-11937 21ur-12013 21ur-12080 21ur-12086 21ur-12119 21ur-12161
21ur-12200 21ur-12279 21ur-12286 21ur-12311 21ur-12379 21ur-12380 21ur-12467 21ur-1247 21ur-12485 21ur-12496 21ur-12499 21ur-12581 21ur-12597 21ur-1261 21ur-12668 21ur-12719 21ur-12729 21ur-12740 21ur-12748 21ur-12756 21ur-12773 21ur-12787 21ur-12793 21ur-12798 21ur-12807
21ur-12937 21ur-12945 21ur-13 21ur-13011 21ur-13014 21ur-13062 21ur-13153 21ur-13200 21ur-13201 21ur-13202 21ur-13256 21ur-13268 21ur-1328 21ur-13318 21ur-13331 21ur-13371 21ur-13385 21ur-13424 21ur-13441 21ur-13453 21ur-13468 21ur-13485 21ur-13533 21ur-13577 21ur-1359
21ur-13616 21ur-13675 21ur-13738 21ur-13751 21ur-138 21ur-13817 21ur-1387 21ur-13894 21ur-13979 21ur-13981 21ur-14023 21ur-14027 21ur-14085 21ur-14129 21ur-14191 21ur-14207 21ur-14279 21ur-14295 21ur-14318 21ur-14391 21ur-14436 21ur-14482 21ur-14492 21ur-14537 21ur-14557
21ur-14590 21ur-14607 21ur-14618 21ur-14678 21ur-14683 21ur-14718 21ur-14724 21ur-14782 21ur-14804 21ur-14806 21ur-14854 21ur-14870 21ur-14923 21ur-14926 21ur-14930 21ur-14944 21ur-14948 21ur-15008 21ur-15062 21ur-15099 21ur-15178 21ur-1521 21ur-15210 21ur-15257 21ur-15259
21ur-15293 21ur-15306 21ur-15343 21ur-15366 21ur-15407 21ur-15419 21ur-15522 21ur-15544 21ur-15647 21ur-15659 21ur-15660 21ur-15676 21ur-1580 21ur-1589 21ur-1591 21ur-1593 21ur-1645 21ur-1662 21ur-168 21ur-1694 21ur-1722 21ur-1746 21ur-1815 21ur-1844 21ur-189
21ur-1908 21ur-192 21ur-1984 21ur-206 21ur-2138 21ur-2177 21ur-2239 21ur-2296 21ur-2361 21ur-2369 21ur-2376 21ur-2462 21ur-2469 21ur-2470 21ur-2485 21ur-2513 21ur-2599 21ur-2635 21ur-2764 21ur-2771 21ur-2814 21ur-2834 21ur-286 21ur-2888 21ur-2893
21ur-2987 21ur-3044 21ur-3147 21ur-3150 21ur-3312 21ur-3369 21ur-3480 21ur-3510 21ur-3542 21ur-356 21ur-3611 21ur-3625 21ur-3718 21ur-3722 21ur-3758 21ur-3824 21ur-384 21ur-3864 21ur-3901 21ur-3931 21ur-3993 21ur-3995 21ur-404 21ur-4109 21ur-4180
21ur-4186 21ur-4225 21ur-434 21ur-4340 21ur-4371 21ur-4409 21ur-4440 21ur-4612 21ur-4616 21ur-4781 21ur-4820 21ur-4887 21ur-4977 21ur-5 21ur-5026 21ur-5035 21ur-5146 21ur-5152 21ur-5176 21ur-5229 21ur-5237 21ur-5279 21ur-5629 21ur-5685 21ur-5725
21ur-573 21ur-5744 21ur-5791 21ur-5825 21ur-5858 21ur-5867 21ur-5998 21ur-6055 21ur-6072 21ur-6093 21ur-6138 21ur-6356 21ur-6404 21ur-6489 21ur-6515 21ur-6581 21ur-6588 21ur-6618 21ur-6659 21ur-6681 21ur-673 21ur-6736 21ur-6749 21ur-6843 21ur-6928
21ur-7010 21ur-7044 21ur-7094 21ur-7143 21ur-7304 21ur-7318 21ur-7327 21ur-7402 21ur-7430 21ur-7562 21ur-7600 21ur-7749 21ur-7810 21ur-7860 21ur-7907 21ur-7985 21ur-7991 21ur-8003 21ur-8058 21ur-8090 21ur-8108 21ur-8177 21ur-8182 21ur-8200 21ur-8209
21ur-8297 21ur-8346 21ur-8573 21ur-8587 21ur-865 21ur-8713 21ur-8715 21ur-8796 21ur-8844 21ur-8851 21ur-8858 21ur-8889 21ur-8907 21ur-8976 21ur-9015 21ur-9063 21ur-926 21ur-936 21ur-944 21ur-9475 21ur-9533 21ur-9614 21ur-9628 21ur-9650 21ur-9730
21ur-9766 21ur-9818 21ur-982 21ur-9930 21ur-9975 21ur-9986 21ur-9987 aakb-2 aakg-4 aakg-5 aars-1 aat-3 abcf-2 abcf-3 abf-6 abhd-11.2 abhd-3.2 abtm-1 AC3.5 acbp-1 acdh-11 acdh-7 acdh-9 acin-1 acl-1
acl-14 acl-5 acl-6 aco-1 aco-2 acox-1.1 acox-3 acp-6 acs-11 acs-12 acs-13 acs-17 acs-19 acs-2 acsd-1 act-1 act-2 ada-2 adbp-2 add-2 adh-1 adh-5 adk-1 adr-1 adt-2
affl-2 agef-1 agl-1 agt-2 AH9.7 aha-1 ahcy-1 ahsa-1 ain-1 aip-1 aipl-1 air-2 aka-1 akap-1 akap-17A akir-1 akt-2 alg-1 alg-5 algn-5 algn-6 alh-1 alh-10 alh-3 alh-4
alh-5 alh-9 allo-1 alr-1 aly-2 amx-3 ani-1 anr-15 anr-20 anr-43 ant-1.1 apb-1 ape-1 apl-1 aprt-1 aps-1 aps-3 aqp-10 aqp-7 argn-1 ari-1.4 arid-1 arp-11 arrd-14 arrd-19
arrd-21 arv-1 asb-2 asg-2 ash-2 asm-1 atad-3 atat-2 atf-4 atf-6 atf-7 atg-18 atg-2 atg-9 athp-1 atm-1 atp-1 atp-2 atp-3 atp-4 atp-5 atrn-1 attf-2 attf-3 atx-2
atx-3 B0035.3 B0041.8 B0041.9 B0205.9 B0207.6 B0228.t1 B0250.15 B0250.19 B0272.3 B0280.21 B0303.4 B0310.12 B0310.2 B0310.8 B0310.9 B0334.17 B0336.12 B0350.73 B0350.t1 B0361.11 B0361.9 B0379.10 B0379.11 B0393.10
B0393.12 B0393.9 B0395.3 B0410.3 B0410.4 B0412.6 B0412.7 B0432.10 B0454.17 B0454.23 B0454.24 B0511.17 B0523.6 B0524.6 B0546.4 B0564.2 bag-1 bath-36 bath-38 bath-42 bca-1 bcc-1 bckd-1A bcl-7 best-1
best-14 best-24 best-8 bet-2 bigr-1 bir-2 bli-6 bmy-1 bop-1 bpnt-1 brc-1 bre-4 brp-1 btf-1 C01B10.11 C01B10.3 C01B10.9 C01C4.5 C01F1.6 C01G10.7 C02B10.73 C02B4.11 C02B4.3 C02B4.t1 C02C6.4
C02D4.10 C02D4.t1 C02F12.t1 C03A3.8 C03A3.t1 C03B1.16 C03H5.8 C04A11.5 C04A11.7 C04A11.t1 C04A2.11 C04A2.14 C04A2.16 C04A2.9 C04A2.t1 C04C11.8 C04E12.4 C04E7.t1 C04G6.2 C05B10.18 C05C10.3 C05C9.10 C05D2.16 C05D2.17 C05G6.t1
C05H8.3 C06A1.9 C06A5.3 C06A6.4 C06B3.6 C06B3.7 C06E8.6 C06G1.t1 C06G4.4 C06G4.7 C06G4.t1 C07A12.18 C07A12.19 C07A12.9 C07A4.2 C07A4.7 C07A9.14 C07B5.8 C07D8.6 C07E3.15 C07H4.1 C07H6.2 C07H6.9 C08B11.13 C08D8.3
C08D8.6 C08E8.12 C08E8.4 C08F8.13 C08F8.9 C08H9.15 C08H9.16 C09B7.2 C09F5.1 C09G9.1 C09H10.11 C09H10.13 C09H10.5 C10C5.4 C10C6.8 C10F3.15 C10G8.9 C11G10.1 C11G10.11 C11G10.3 C11G10.t1 C12C8.6 C12C8.8 C14A11.9 C14B9.10
C14B9.3 C14B9.t2 C14C10.8 C14F11.11 C14F11.14 C14F11.15 C14F11.26 C14F11.29 C14F11.31 C14F11.t1 C14F5.10 C14F5.11 C14H10.2 C15A11.7 C15B12.1 C15C6.3 C15C6.5 C15C6.t1 C15C7.12 C15F1.12 C15H11.11 C15H9.9 C16A3.11 C16A3.14 C16B8.3
C16B8.t1 C16B8.t2 C16B8.t3 C16C10.4 C16C8.t1 C16C8.t2 C16D9.11 C16D9.12 C16D9.t2 C16E9.23 C17C3.1 C17C3.22 C17C3.23 C17G1.11 C17G1.9 C17G10.11 C17G10.14 C17G10.7 C17H12.11 C17H12.2 C17H12.32 C17H12.35 C17H12.37 C18A11.13 C18A11.t1
C18A11.t2 C18A3.12 C18A3.14 C18B12.4 C18B12.9 C18D1.20 C18D11.3 C18E9.5 C18F3.11 C18H7.16 C23G10.11 C23G10.2 C23G10.7 C24D10.4 C24D10.47 C24D10.6 C24F3.2 C24F3.7 C24G6.10 C24G6.12 C24H11.13 C24H11.2 C24H11.t1 C24H12.4 C25A1.15
C25A1.16 C25F6.10 C25F6.11 C25F6.12 C25F6.15 C25F6.9 C26B2.12 C26B2.14 C26B2.7 C26D10.4 C26D10.6 C26F1.13 C26F1.14 C26F1.3 C27A2.10 C27A2.t1 C27A7.5 C27C12.1 C27C12.4 C27D8.3 C27F2.9 C27H5.9 C27H6.5 C28C12.11 C28D4.10
C28G1.2 C28G1.9 C28G1.t1 C28H8.2 C29E6.12 C29E6.9 C29F7.3 C29G2.6 C30C11.14 C30E1.9 C30F12.2 C30F12.5 C31C9.7 C31H2.12 C31H2.13 C31H2.4 C31H2.6 C32A9.4 C32D5.11 C32D5.8 C32F10.8 C32F10.9 C33A11.2 C33A12.19 C33A12.3
C33A12.4 C33B4.4 C33D9.3 C33E10.7 C33G3.12 C33G3.t2 C34B4.2 C34B7.1 C34C12.2 C34C12.8 C34D1.4 C34D10.1 C34E10.10 C34F11.8 C34F6.18 C34F6.7 C34G6.10 C35B8.3 C35B8.6 C35C5.8 C35C5.9 C36B1.16 C36E8.11 C37A2.8 C37A2.t1
C37A5.3 C37A5.t1 C37C3.16 C37C3.2 C37C3.9 C37H5.15 C37H5.16 C37H5.5 C38C6.t1 C39D10.8 C39E9.12 C39E9.8 C40H5.13 C40H5.t1 C41C4.11 C41C4.9 C42D4.13 C42D4.17 C42D8.14 C42D8.t1 C44C1.1 C44C1.6 C44C10.9 C44E12.1 C44H4.12
C45B11.7 C45B11.8 C45B11.9 C45B2.13 C45B2.16 C45B2.19 C45B2.3 C45E1.6 C45E1.9 C45G9.11 C45G9.2 C46C11.5 C46C2.12 C46C2.8 C46F11.8 C47C12.8 C47D12.2 C47E8.4 C47G2.4 C47G2.6 C48E7.1 C49A9.10 C49F5.11 C49F5.12 C49F5.9
C49F5.t1 C49F8.10 C50B6.3 C50E3.5 C50F4.15 C50F4.8 C51F7.3 C51F7.4 C52B9.16 C52E2.2 C52E2.3 C52E4.14 C52E4.7 C52E4.8 C53B7.8 C53C7.t1 C53C7.t2 C53H9.2 C53H9.3 C54C6.9 C54D1.11 C54D1.7 C54D2.14 C54E4.10 C54E4.5
C54F6.19 C54G4.16 C54G7.11 C55C3.72 C56C10.15 C56E6.11 cal-5 calf-1 calu-2 cap-1 cap-2 cars-1 cars-2 catp-1 cav-2 cbp-1 cbs-1 CC8.2 ccar-1 ccch-1 ccch-3 ccdc-12 ccdc-47 ccf-1 ccnk-1
cct-1 cct-4 cct-6 cct-8 ccz-1 cdc-14 cdc-48.1 cdc-6 cdc-73 cdd-1 cdk-11.2 cdk-12 cdk-5 cdk-7 cdk-9 cdkr-3 cdl-1 cdo-1 cdr-7 cebp-1 cebp-2 cec-1 cec-5 ced-11 ced-5
ceh-20 ceh-38 ceh-7 cel-1 cept-1 cept-2 cert-1 cest-24 cest-29 cest-33 cest-5.1 cfim-1 cgh-1 chaf-2 chd-7 che-10 chil-13 chil-28 chk-1 chmp-7 chpf-1 chst-1 chtb-3 chup-1 cids-2
cima-1 citk-1 citk-2 cka-1 ckc-1 cku-80 clc-2 clec-102 clec-146 clec-57 clh-5 clip-1 clpp-1 cls-2 clsp-1 clu-1 cmd-1 cmtr-1 cmtr-2 cnk-1 cnnm-2 cnp-3 cnt-1 coa-3 coa-4
coel-1 cogc-2 cogc-3 cogc-4 col-10 col-103 col-117 col-144 col-147 col-149 col-160 col-166 col-167 col-185 col-2 col-3 col-38 col-42 col-62 col-63 col-71 col-72 col-88 col-91 col-93
comt-4 copa-1 copd-1 copg-1 copz-1 coq-1 cox-10 cox-14 cox-4 cox-5A cox-5B cox-6A cox-6B cpf-1 cpf-2 cpg-7 cpi-1 cpl-1 cpn-3 cpr-9 cpsf-1 cpt-2 cpt-4 cpz-1 cpz-2
crh-1 crml-1 crn-1 crt-1 csb-1 csc-1 csn-1 ctf-4 cth-1 cts-1 cul-3 cul-4 cup-14 cup-2 cwf-19L1 cwf-19L2 cyb-1 cyc-1 cyc-2.1 cye-1 cyk-4 cyl-1 cyn-1 cyn-10 cyn-3
cyn-4 cyn-7 cyp-13A2 cyp-13A5 cyp-13A8 cyp-14A1 cyp-14A5 cyp-29A2 cyp-29A4 cyp-33C3 cyp-33C4 cyp-33C5 cyp-33C6 cyp-33C7 cyp-34A8 cyp-34A9 cyp-43A1 czw-1 D1005.10 D1005.2 D1005.4 D1007.20 D1007.22 D1046.11 D1046.16
D1046.6 D1046.t1 D1053.2 D1053.5 D1054.19 D1086.8 D2005.4 D2021.4 D2021.5 D2021.6 D2023.1 D2023.12 D2024.4 D2030.2 D2096.14 dad-1 daf-10 daf-15 daf-18 daf-2 daf-22 daf-41 dagl-2 dao-5 dap-1
dbd-10 dbd-2 dbt-1 dcaf-13 dcar-1 dcn-1 dcp-66 ddp-1 ddx-17 dgn-1 dhhc-7 dhhc-9 dhp-1 dhs-11 dhs-13 dhs-21 dhs-25 dhs-28 dhs-8 dhs-9 did-2 dif-1 din-1 disl-2 dkc-1
DL2.2 dlc-1 dld-1 dlg-1 dli-1 dlk-1 dlst-1 dna-2 dnc-1 dnc-2 dnj-10 dnj-11 dnj-12 dnj-13 dnj-14 dnj-17 dnj-19 dnj-20 dnj-22 dnj-28 dnj-7 dnj-9 dnsn-1 dot-1.1 dpf-3
dpm-3 dpsm-1 dpy-10 dpy-14 dpy-18 dpy-2 dpy-20 dpy-22 dpy-23 dpy-27 dpy-6 dpy-7 dpy-9 dpyd-1 drap-1 drr-2 dscc-1 dsh-2 DY3.8 dyn-1 dys-1 E01A2.9 E01B7.2 E01G4.3 E02D9.1
E02H1.1 E03E2.2 E03E2.t1 E04F6.6 ears-2 eas-1 ecps-1 edc-4 eea-1 eef-1A.1 eef-1A.2 eef-1B.1 eef-1B.2 eef-1G eef-2 eel-1 eelo-1 eelo-2 eff-1 efl-1 EGAP1.1 egg-5 egl-27 egl-30 egl-4
ego-2 eif-1 eif-1.A eif-2Bbeta eif-2Bdelta eif-3.B eif-3.C eif-3.D eif-3.E eif-3.G eif-3.I eif-3.J eif-6 ekl-1 ekl-4 elo-1 elof-1 elt-3 emb-1 emb-4 emr-1 enee-1 enpl-1 eor-2 epc-1
epg-7 epg-8 ephx-1 epic-1 epic-2 epn-1 erfa-3 ergi-3 erh-1 eri-5 ess-2 etfb-1 etr-1 ets-6 evl-14 exc-15 exo-1 exoc-7 exos-4.1 exos-8 F01D4.5 F01D5.12 F01D5.14 F01G12.t1 F01G4.4
F01G4.6 F02C12.10 F02C12.3 F02C12.9 F02D10.11 F02D10.12 F02D10.t2 F02E9.1 F02E9.3 F02E9.5 F07A11.10 F07A11.15 F07A11.5 F07F6.8 F07H5.5 F08A7.1 F08B6.1 F08B6.6 F08C6.13 F08C6.17 F08C6.9 F08F3.12 F08F3.4 F08F3.8 F08G12.3
F08G2.10 F08G2.13 F08G2.15 F08G2.4 F08G2.5 F08H9.11 F09A5.11 F09A5.3 F09C8.2 F09C8.5 F09E10.10 F09E10.14 F09E5.11 F09E5.18 F09E5.22 F09E5.3 F09E5.9 F09F7.5 F09F7.6 F09G2.14 F09G2.2 F10C1.15 F10D2.10 F10D2.8 F10D7.5
F10E9.11 F10E9.4 F10E9.5 F10E9.7 F11A10.9 F11A5.15 F11A5.20 F11A5.9 F11C1.1 F11C1.11 F11C1.12 F11C1.13 F11C1.14 F11C1.16 F11E6.21 F11G11.5 F12A10.1 F12D9.4 F12F6.11 F12F6.13 F12F6.14 F12F6.17 F13A7.11 F13A7.14 F13C5.2
F13D11.4 F13E6.1 F13G11.145 F13G3.10 F13H6.22 F13H6.25 F13H6.27 F13H6.6 F13H8.2 F14B4.t1 F14B8.t1 F14D12.10 F15B9.14 F15B9.t1 F15E6.3 F15G9.8 F15G9.t1 F15G9.t2 F16A11.13 F16B12.6 F16B4.4 F16F9.11 F16F9.6 F16F9.8 F16G10.14
F17C11.12 F17C11.15 F17C11.21 F17C11.24 F17C11.4 F17C8.12 F17C8.8 F17E5.2 F17H10.1 F17H10.2 F17H10.8 F17H10.t1 F18E3.11 F18E3.13 F18E9.11 F18E9.3 F18H3.4 F18H3.7 F19B10.1 F19B10.13 F19C6.11 F19F10.11 F19H8.6 F19H8.t1 F20D1.3
F20D12.10 F20D12.12 F20H11.4 F21A9.2 F21C10.10 F21C3.7 F21C3.t1 F21D5.7 F21F3.6 F21F3.7 F22A3.9 F22B5.12 F22D3.4 F22D3.7 F22E12.10 F22E12.9 F22F1.5 F22F1.9 F22F1.t5 F22F1.t6 F22F7.2 F22F7.8 F23B12.7 F23D12.11 F25B4.13
F25B4.14 F25B4.15 F25B4.3 F25B4.4 F25B4.7 F25B4.8 F25B5.3 F25B5.6 F25B5.9 F25D1.11 F25D7.11 F25D7.8 F25D7.9 F25E5.1 F25H2.15 F25H2.4 F25H9.7 F26A3.4 F26D11.16 F26E4.14 F26E4.16 F26E4.3 F26F12.11 F26F12.15 F26F12.3
F26F2.7 F26F4.14 F26G1.11 F26G1.14 F26G1.2 F27C1.17 F27C1.2 F27D4.11 F27D4.4 F27D4.7 F28A12.5 F28A12.7 F28A12.9 F28C10.3 F28C6.11 F28D1.13 F28E10.1 F28F8.12 F28F8.t3 F28H6.7 F28H6.9 F28H6.t1 F29B9.11 F29B9.8 F29C4.12
F29C4.t1 F29F11.13 F29F11.15 F29F11.21 F29F11.7 F29G9.10 F30A10.9 F30H5.4 F31C3.6 F31D4.2 F31D4.5 F31E8.10 F31E8.12 F31E8.13 F31E8.15 F31E8.16 F31E8.17 F31E8.20 F31E8.21 F31E8.4 F31E8.8 F31F7.1 F31F7.5 F31F7.6 F32A11.1
F32A6.12 F32A6.t1 F32B5.9 F32D8.12 F32D8.13 F32D8.14 F32D8.5 F32E10.10 F32G8.11 F32H2.13 F32H5.1 F32H5.3 F33C8.7 F33C8.8 F33C8.9 F33E2.4 F33G12.t1 F35A5.8 F35C12.3 F35C5.1 F35D11.4 F35F10.1 F35F11.4 F35G2.12 F35H8.2
F36A2.3 F36A2.7 F36A2.9 F36G9.3 F36H1.13 F36H1.17 F37A8.7 F37B12.5 F37B12.9 F37C4.5 F37H8.10 F38A1.8 F38A5.2 F38B7.15 F38B7.16 F38B7.2 F38E1.6 F38E11.10 F38E11.14 F38E11.21 F38E11.9 F38G1.t2 F39B1.5 F39B1.t1 F39B2.14
F39B2.3 F39C12.6 F39D8.3 F40A3.2 F40B5.2 F40E3.5 F40F11.3 F40F11.5 F40F8.1 F40F9.14 F40F9.15 F41B5.11 F41C3.2 F41D9.15 F41D9.t1 F41D9.t2 F41D9.t3 F41E6.15 F41E6.5 F41G4.11 F41H10.4 F42A10.5 F42C5.14 F42C5.16 F42D1.5
F42D1.7 F42D1.8 F42F12.14 F42F12.t1 F42G2.10 F42G2.9 F42G2.t1 F42H10.2 F43C9.t1 F43H9.4 F43H9.5 F44A6.5 F44A6.7 F44A6.8 F44B9.11 F44D12.17 F44D12.18 F44E2.7 F44E2.8 F44E2.9 F44E5.4 F44E5.5 F44E7.13 F44E7.17 F44E7.4
F44E7.5 F44E7.9 F44E8.43 F44E8.44 F45D3.10 F45D3.11 F45D3.12 F45D3.14 F45D3.15 F45D3.4 F45D3.9 F45E1.4 F45H7.11 F45H7.t1 F46B6.15 F46C5.10 F46F2.12 F46F3.16 F46F3.20 F46G11.11 F46G11.19 F46G11.t1 F46G11.t2 F46H5.2 F46H6.12
F46H6.7 F47B10.9 F47B7.10 F47B7.12 F47B7.2 F47B8.8 F47C8.2 F47D12.6 F47D12.9 F47F6.13 F47F6.15 F47G3.4 F47G4.11 F47G4.12 F47G4.9 F47G6.t1 F48A11.4 F48A9.4 F48A9.6 F48C1.11 F48C1.12 F48C11.6 F48D6.5 F48F7.5 F48G7.10
F49B2.8 F49D11.12 F49D11.t1 F49D11.t2 F52B10.19 F52B10.3 F52C12.2 F52D10.12 F52D10.7 F52E1.2 F52H2.14 F52H2.t1 F53B2.8 F53B3.6 F53B3.8 F53C11.5 F53C3.6 F53E10.1 F53F8.10 F53G12.12 F53G12.16 F53H2.3 F53H4.4 F54C4.4 F54C9.12
F54C9.14 F54C9.16 F54C9.17 F54D10.5 F54D11.4 F54D5.18 F54D5.22 F54D5.7 F54D5.9 F54D8.6 F54D8.7 F54E7.10 F54E7.11 F54F2.13 F54H12.9 F54H5.10 F55A11.1 F55A11.10 F55A11.11 F55A11.13 F55A11.7 F55A11.8 F55C12.10 F55D12.1 F55D12.2
F55F10.1 F55F3.6 F55F3.8 F55F3.t1 F55F3.t2 F55G1.7 F55G7.1 F55G7.6 F55G7.t2 F55H12.7 F56A8.3 F56C11.3 F56C3.t1 F56C9.10 F56D1.10 F56D2.5 F56F10.10 F56F3.10 F56F3.11 F56F3.t1 F56G4.6 F56H11.11 F56H9.2 F57A10.2 F57A8.1
F57B10.17 F57B9.1 F57C2.5 F57C7.12 F57C7.14 F57C7.7 F57C7.8 F57F5.7 F57F5.t1 F57G12.10 F57G12.8 F58A3.6 F58A6.1 F58A6.12 F58B3.6 F58B6.1 F58D5.t1 F58E6.17 F58G1.11 F59A3.14 F59A3.7 F59A6.11 F59A7.8 F59B10.4 F59B10.6
F59B10.7 F59C12.10 F59C12.11 F59C12.9 F59C12.t3 F59C6.15 F59C6.16 F59C6.18 F59C6.19 F59E11.5 F59E11.7 F59E12.14 F59F4.3 fah-1 fahd-1 famh-136 fan-1 far-7 farl-11 fat-3 fat-6 fau-1 faxc-1 fbxa-3 fbxa-33
fbxa-35 fbxa-38 fbxa-49 fbxa-50 fbxa-63 fbxa-90 fbxb-58 fbxb-72 fbxb-85 fbxb-88 fbxb-96 fbxc-19 fbxc-23 fbxl-2 fbxl-3 fcd-2 fdgt-1 fdx-2 fib-1 figl-1 fipr-17 fipr-21 fipr-22 fipr-24 fkb-1
fkb-5 fkb-6 fkh-9 flap-1 fln-2 fmo-2 fmo-5 frg-1 frm-10 frm-2 frm-4 ftt-2 fubl-2 fust-1 gana-1 gap-3 garr-1 gas-1 gbas-1 gbf-1 gbh-2 gcc-1 gclm-1 gcn-1 gcn-2
gcsh-2 gcy-11 gcy-33 gcy-9 gei-6 gex-3 gex-4 gfi-3 gfm-1 git-1 glam-1 glb-1 glc-1 gld-2 gldc-1 gldi-8 gldr-2 glel-1 glit-1 gln-3 glna-1 glo-4 glp-4 glr-3 glr-6
glt-1 glt-5 gly-5 gly-6 gmeb-1 gmps-1 got-2.2 gpa-1 gpa-12 gpap-1 gpcp-2 gpd-2 gpdh-1 gphr-1 gpx-5 grk-1 grl-11 grp-1 grsp-1 grsp-2 grsp-3 gsp-2 gst-12 gst-13 gst-20
gst-27 gst-42 gst-43 gstk-1 gsy-1 gtap-2 gtbp-1 gtsf-1 gut-2 H01A20.2 H01A20.4 H01A20.5 H06A10.3 H06A10.t1 H06I04.8 H06I04.9 H08J11.11 H08J11.13 H08J11.t3 H08J11.t4 H08J11.t5 H09I01.2 H10E21.1 H11E01.2 H14E04.2
H18N23.2 H21P03.6 H21P03.8 H21P03.9 H24G06.2 H28G03.2 H35B03.2 H35N09.3 H35N09.t1 H35N09.t2 H37A05.6 H38K22.8 H40L08.2 H40L08.6 H41C03.1 H41C03.3 hach-1 hacl-1 haf-3 haf-6 haf-7 har-1 hars-1 hat-1 hcp-6
hda-11 hda-6 hel-1 hex-3 hgap-2 hgo-1 hinf-1 hint-3 hip-1 his-24 his-31 his-32 his-37 his-42 his-67 his-68 hlh-11 hlh-13 hlh-30 hmg-1.1 hmg-6 hmgs-1 hog-1 hphd-1 hpk-1

Factor: G5ECF7
